Purkinje myocyte to ventricular cardiac muscle cell signaling
Rattus norvegicus, Gene Ontology annotations

Any process that mediates the transfer of information from a Purkinje myocyte to a ventricular cardiac muscle cell.

Identifier: GO:0086029
Synonyms: Purkinje myocyte to ventricular cardiac muscle cell signalling
Parent terms: is a cell-cell signaling; is a Purkinje myocyte to ventricular cardiac muscle cell communication
Child terms with annotated genes: Purkinje myocyte action potential (3)
Aspect: biological process
Evidence codes: IEA electronic annotation; ISO sequence orthology

Genes annotated directly (1):
- Ryr2 (ryanodine receptor 2): involved in, IEA; ISO

Further genes annotated to more specific terms (3):
- Trpm4 (transient receptor potential cation channel, subfamily M, member 4)
- Scn5a (sodium voltage-gated channel alpha subunit 5)
- Scn1b (sodium voltage-gated channel beta subunit 1)
